MDIP
Homo sapiens, Probes & Drugs

Targets (8):
- AMPC: biochemical pActivity 5.1
- CASP3 (caspase 3): biochemical pActivity 5.62
- GRM7 (glutamate metabotropic receptor 7): allosteric modulator; biochemical pActivity 7.6; cellular pActivity 7.7
- NPC1 (NPC intracellular cholesterol transporter 1): biochemical pActivity 7.1
- RAB9A (RAB9A, member RAS oncogene family): biochemical pActivity 4.4
- SENP6 (SUMO specific peptidase 6): biochemical pActivity 5.82
- SENP7 (SUMO specific peptidase 7): biochemical pActivity 5.94
- SENP8 (SUMO peptidase family member, NEDD8 specific): biochemical pActivity 5.86
